Organism: Homo sapiens
Source: Enrichr library lncHUB lncRNA Co-Expression
Set type: genes whose expression correlates most with the named gene across public RNA-seq samples
Resource: https://amp.pharm.mssm.edu/lnchub/

Genes (100):
ADAM20 AGO3 ANKAR ANKRD36 ANKRD36B ANKRD36C ANKRD61 ARID2 ARL13A ARL17A ATAD2B ATRX BAZ2B BDP1 BIRC6 BTBD18 C11orf65 CCDC7 CDR1 DGKH DIP2C-AS1 EBLN2 GCNT7 GDAP2 GJA9
GPR18 GPR52 GPR82 HAPSTR1 HELZ HMBOX1 HYCC2 INO80D KCNRG KMT2C LCOR MAP3K2 MBD5 MYSM1 N4BP2L2 NFAT5 NKTR NUTM2G OCLM OR1L6 OR2D3 PBOV1 PHC3 POU2F1 POU5F2
PRRC2C PRSS48 PUS7L RBM15 RBM41 RC3H1 SHPRH SLC60A2 SMG1 SPATA31G1 SPDYE1 SPDYE16 SPDYE2 SPDYE21 SPDYE2B SPDYE5 SPDYE6 SPDYE9 SPIN2A TAS2R13 TAS2R19 TAS2R3 TAS2R30 TAS2R31 TAS2R4
TAS2R46 TAS2R50 TMPPE TNRC6B TSSK4 TYW5 UBN2 USF3 USP45 VPS13C ZBED6 ZNF124 ZNF26 ZNF417 ZNF451 ZNF460 ZNF484 ZNF518A ZNF717 ZNF782 ZNF808 ZNF81 ZNF852 ZNF891 ZNF91

Gene list: XIAP-AS1
